cnnm2
Homo sapiens, Harmonizome dataset GeneRIF Biological Term Annotations

cyclin and CBS domain divalent metal cation transport mediator 2. This gene encodes a member of the ancient conserved domain containing protein family. Members of this protein family contain a cyclin box motif and have structural similarity to the cyclins. The encoded protein may play an important role in magnesium homeostasis by mediating the epithelial transport and renal reabsorption of Mg2+. Mutations in this gene are associated with renal hypomagnesemia. Alternatively spliced transcript variants encoding multiple isoforms have been observed for this gene. [provided by RefSeq, Dec 2011] (NCBI Entrez Gene Database, 54805)

Set type: biological term
Association: gene-biological term associations from literature-supported statements describing functions of genes
Measurement: association by literature curation

Genes (2):
- CBS (cystathionine beta-synthase)
- CNNM2 (cyclin and CBS domain divalent metal cation transport mediator 2)
